microRNA set: Dmrtb1
Species: Mus musculus
Database: miEAA, TransmiR Transcription factors precursor

microRNAs (1):
mmu-mir-6236
